Gene list: Anal cancer
Species: Homo sapiens
Database: Enrichr library Rare Diseases AutoRIF ARCHS4 Predictions
Set type: genes associated with a disease
Resource: https://amp.pharm.mssm.edu/geneshot/

Genes (200):
HPD, FURIN, ITIH3, HDLBP, AKT1S1, TMBIM1, F2, NAGLU, SPSB1, PIM3, PRPF19, IGF2R, APOC4-APOC2, GLUD1, F7, PCNX3, ASGR2, SLC22A1, UPF1, SLC39A7, PLXNB2, ARHGEF11, PI4K2B, PACSIN2, PLEKHM2,
UGT2B10, NOP9, DNM2, ALB, MAPKAPK2, TRIM25, PHRF1, EPHX1, APOH, CFB, STEAP3, ADH6, TMEM259, SERPINA4, ATRN, MOGS, HPX, SLC38A3, ACIN1, HIRA, TJP2, INTS1, BAG6, NELFB, ITIH1,
ASL, PLG, C4BPA, SERPIND1, CERS2, AKT1, CMTR1, ESRRA, ABCC1, HPR, CLPTM1, NUCB1, C2, RAB5C, DPYS, FGA, RAD23B, KNG1, ARHGEF10L, GCN1, SCAF1, PCYT2, TM9SF4, GNB2, SZRD1,
SAA4, BLTP2, CENPB, MTND4P20, POR, CYP2C8, MBL2, IL13RA1, AGT, SLC2A2, KHNYN, LONP1, AP3D1, C8B, LASP1, GLYCTK, EIF3B, FGG, PTBP1, OGFR, INPPL1, PC, F9, ACSM5, SURF4,
APH1A, SLCO1B1, CPB2, MGAT4B, ITIH2, ATXN2L, NACC1, ANGPTL3, SLC39A14, RP5-966M1.6, ISY1-RAB43, C8A, GJB1, FGB, NFE2L1, SUPT6H, GAA, EIF4G1, ANKRD52, ACTN4, SMG5, CYP2C9, ADH1A, KIAA2013, HPN,
HGD, SEPHS2, ITIH4, APOC1, MAT1A, MST1, SMARCD2, TMEM63B, ZDHHC5, SLC4A2, F11, GAK, TNIP1, HAO1, MGAT1, IRAK1, FAM120A, C3, PSMD3, RRBP1, LAMP1, ERF, GRINA, U2AF2, AMBP,
APOA5, KDM5C, C4A, NR1I2, SBNO2, RXRA, MLEC, SEC61A1, PPIF, TAOK2, ADIPOR2, HSD17B6, ANAPC2, SERPINA1, HNRNPUL1, SEC16A, ORM2, PRODH2, EPOP, P4HB, PCK2, CHMP4B, NECTIN2, PROC, FTCD,
PAH, SLC22A7, HDGF, ALDH4A1, NOMO1, SEPTIN9, VTN, SDF4, ORM1, RAB35, KHSRP, INF2, PRRC2A, CLUH, LRRC59, PPP6R1, SERPINF2, LRP5, SERPINC1, GANAB, FGL1, SENP3, FLII, ABCD1, C5
